Disease: dilated cardiomyopathy 1M
Species: Mus musculus
Database: Alliance of Genome Resources disease annotations
Description: A dilated cardiomyopathy that has material basis in mutation in the CSRP3 gene on chromosome 11p15.
Identifier: DOID:0110449
Synonyms: CMD1M
Parent terms: is a monogenic disease; is a dilated cardiomyopathy
Evidence codes: IEA electronic annotation; TAS traceable author statement

Associated genes (1):
- Csrp3 (cysteine and glycine-rich protein 3): implicated, TAS (Csrp3<tm1Crni>) PMID:9039266 | implicated via orthology, IEA based on CSRP3 (Hsa)
